Cell type: Plasma cell, Stomach, Gastric Cancer
Species: Homo sapiens
Database: CellMarker 2.0
Cell Ontology: CL:0000786
Papers: Single-Cell Genomic Characterization Reveals the Cellular Reprogramming of the Gastric Tumor Microenvironment. Clinical cancer research : an official journal of the American Association for 2020 (PMID 32060101)
Tissue: Stomach
Condition: Gastric Cancer

Marker genes (1):
- SDC1 (syndecan 1): experiment (PMID 32060101)
